# PRKCI (protein kinase C iota)

Organism: Homo sapiens
Source: KEA3, PhosphoSitePlus 2021 library
Content: substrates from PhosphoSitePlus

Substrates (24):
AMOT BAD CDK7 CTTN DOC2B ECT2 ELF3 EZH2 EZR FBXW7 GLI1 KLF10 MAPT MARK2 MARK3 NFE2L2 NUMB PARD3 PARD6A ROCK1 RPS6KB2 SMARCD3 SP1 UBTF
